Disease: uterine corpus sarcoma
Species: Caenorhabditis elegans
Database: Alliance of Genome Resources disease annotations
Description: An uterine corpus cancer that is located in the muscles of the uterus or located in other tissues that support the uterus.
Identifier: DOID:5165
Synonyms: sarcoma of corpus uteri; sarcoma of uterus; uterine sarcoma
Parent terms: is a sarcoma; is a uterine corpus cancer
Evidence codes: IEA electronic annotation

Associated genes (1):
- tes-1 (uncharacterized protein): implicated via orthology, IEA based on TES (Hsa)
